Gene list: bronchoalveolar system
Species: Homo sapiens
Database: Harmonizome dataset TISSUES Text-mining Tissue Protein Expression Evidence Scores
Description: System pertaining to a bronchus and alveoli. (BRENDA Tissue and Enzyme Source Ontology, BTO_0000136)
Set type: tissue
Association: protein-tissue associations from automated text-mining of biomedical literature
Measurement: association by text-mining

Genes (1647):
CFTR, SCGB1A1, MUC5B, SFTPC, MUC2, SFTPB, CXCL8, TGFB1, NKX2-1, ICAM1, TNF, SFTPD, IL1B, TAC1, ALB, AQP5, ELANE, PROS2P, MUC1, FGF7, CSF2, BPIFA1, FN1, TSLP, CLCA1,
RNASE3, EGFR, FOXJ1, CD4, TP53, CD79A, TFF3, HBE1, CDH1, SOD2, MMP9, STAT6, ABCA3, CASP3, IL13, MUC4, CAT, JUN, CALCA, TLR4, CCL2, PCNA, CXCL10, CCL11, KNG1,
IL6, TLR2, NPS, MME, IL5, TLR3, AKT1, DNAH8, NFKBIA, LYZ, MPO, DCXR, PTGS2, CNGA2, FGF10, HMOX1, SCNN1A, IL4, MMP2, VIP, TJP1, OCLN, MUC6, RIGI, HRAS,
SLPI, DECR1, GRP, EDN1, MUC3A, TMTC1, F2RL1, TFF2, CLCA4, TSPO, HRH1, CYP1A1, VCAM1, RETNLB, ALPP, DNTT, CLCA2, CAV1, KRT7, FOXA2, ADCY2, GLB1, P2RY2, DEFB4A, CCL17,
CCL5, ASCL1, CXCL1, CD68, PHF13, ALPG, ALPL, NOS3, CYP2A13, KRAS, AREG, LTF, CCR3, NRAS, CNGA4, SMAD2, SCGB3A2, SCNN1G, TGFB2, MUC7, NR3C1, TMEM54, CLDN7, STAT1, CCND1,
GSTA1, GSTA3, GSTA2, GSTA4, TIMP1, BAX, CCL20, KRT14, NOTCH1, CCL3, CYP2A6, TNC, TACR1, MMP12, INS, SERPINE1, ENO2, CCL24, SRC, CCL26, KRT18, CALM2, CALM3, SPDEF, TLR5,
CALM1, MAPK8, DUOX1, SFTPA2, STAT3, IL1A, ACE, AGER, ADRB2, CXCL5, CLDN1, GPX1, CYP2B6, SCNN1B, EPX, TACR2, CYP2F1, RELA, SMAD3, PLA2G1B, VEGFA, CXCL2, PDE4A, SPRR1B, TFF1,
MYD88, CCL13, FGF1, ADAM33, SFTPA1, GPX4, PTGDS, GPX5, CDX2, TGFBR1, FASLG, ACTB, TRPV1, NOS2, ACTG1, TF, CSN2, TXN, SCGB3A1, CDKN1A, CYP2E1, MMP1, KRT20, MMP7, ANO2,
IRF3, PCLAF, MAPK14, HSPA4, CMA1, CASP8, FOXM1, GCLC, FHIT, IGF1, BMP4, NAPSA, CHGA, FOS, ELN, CREB1, CASP9, FLNC, FOXA1, NPY, EDNRA, CYP20A1, PARP1, CNGB1, TNFRSF1A,
TGFBR2, CLDN18, CAMP, PLG, FOSL1, MUC16, C5AR1, GAP43, CLDN4, IL10, FTH1, ANO1, HBEGF, PLAU, LGALS7, ITGAM, NGF, IL9, LPCAT3, ACE2, FTL, AGR2, CD44, DNAH5, SERPINA1,
KRT8, FGF2, GJA1, SELE, MARCKS, CHRNA4, TMPRSS11D, CYP1B1, GATA6, PTAFR, KRT5, PRSS8, IFNL1, DEFB1, CSN1S1, CD86, PIGR, AQP3, DUOX2, NPR1, GUCY2C, ACP3, SHH, CLDN3, ADAM17,
NOS1, NFE2L2, CDKN2A, PPARG, SYP, BPI, MET, HIF1A, MAPK3, GAPDH, IL17A, SOD3, ANXA5, GNRH1, RARS1, PPIG, HMGB1, KRT13, CCL7, TIMP2, PRDX6, GSR, SI, CCN2, ORMDL3,
CD34, CXCL9, TGFB3, CXCR2, RAC3, EBF1, CYSLTR2, RAC1, OGG1, LAP3, POR, TLR9, KCNN4, BPIFA2, SEC14L3, DNAI1, PTGS1, CTNND1, TRPV4, HBA2, RIC8B, AQP4, AHR, SMAD7, IFNA1,
ERBB2, GSTP1, CARD17P, PI3, PPP1R14A, NHERF1, AQP1, CRLF2, SLC22A20P, PTGER4, MTOR, KLF4, PDPN, SMPD3, CRYZ, GATA3, MED28, S100A8, EGR1, BRS3, PRTN3, ADCY3, GCLM, HNRNPA2B1, REG3G,
RNASEH2A, SLC34A2, SEBOX, PRDX5, MYLK, HBA1, NR1I2, DNAH9, UGT2A1, NCAM1, MAVS, RARB, LALBA, TERT, KRT19, MX1, CDK4, SMAD4, CYP1A2, CLCN3, KAT5, PTGDR2, SPRY1, EIF2AK3, CCL22,
TBX21, KCNQ1, PLA2G10, FOXP3, FGFR2, NEUROG1, ATOH1, ERBB3, IRF7, PTHLH, IKBKB, ANXA1, GNAT3, KRT4, IRF1, CTSG, DDIT3, ANXA2, ERBB4, S100A9, NEUROD1, GCDH, TBXA2R, ZHX2, PTEN,
CALB2, CDH2, CXCR3, TMPRSS2, ITGA2, LAMB2, P2RX7, CCR2, HPGDS, MAP1LC3B, FPR2, TH, MMP14, IL32, PLA2G4A, DNMT3B, LPCAT1, EDN3, IL16, LBP, RETN, FLT1, PLA2G2A, RNASE2, LGALS1,
DNAI2, SMPD1, SST, ALOX15, CCDC59, CHRM3, HDAC2, SELP, BCL2L1, CDH5, HPS1, GSTM1, PANX1, A1BG, EZR, HNF4A, NOD1, TNFSF10, NLRP3, RPS6KA5, CNGA3, HOXA5, BPIFB4, CXCR1, TRPM5,
PRDX1, FCGBP, PDE5A, PLCB2, ITGAE, SLC26A9, LPO, AKR7A3, CLDN5, NQO1, BCL2, NGFR, BDNF, MMP3, PTPN11, CAV2, MBTPS1, ACHE, ANOS1, ESR1, F3, CD80, GNGT2, SCARB1, NECTIN4,
CTSB, FGF9, LTC4S, FOXA3, CXCL11, CEBPD, HOXB5, HNMT, P2RY6, PGF, FOXF1, SP1, LGALS3, CD36, ROBO2, BPIFB3, GPR162, HSP90AA1, WNT7B, SCARB2, NOD2, TRPA1, FOXP2, MDM2, IL1RN,
GPRC5A, SLC26A4, IL17F, XBP1, ZNF423, CTTN, NPPA, CADM1, H2AX, SLC11A2, GUCY2D, STAT2, ELF5, CTSS, CYP2S1, TRPM8, SOX2, FGFR1, KLK11, JAK2, THBD, LOX, CHIA, IL31, ODC1,
BEST2, ITGA4, ITGAL, DCN, NRP1, HDAC9, HES5, MECP2, RAB38, VWF, CLCN2, CKAP4, IGFBP3, TLR7, MRC1, KLK1, MMP8, SGK1, MUC17, EPCAM, GGT1, CD40, SIX1, CPM, ALOX5,
MUC12, SOCS3, ARG1, CSN3, IPO13, CEACAM6, CA2, ARL14, NEDD4L, TSC2, CDHR3, NOX1, PDGFRA, IVL, KIRREL2, LGALS4, HMGA2, B2M, SPMIP6, STAT5A, ITGB4, CCL8, IFNL2, CTSH, HSH2D,
IL9R, ECE1, ADAM8, ANPEP, IL2, MUCL3, LAMP1, MUC19, S100A4, BMI1, FUT4, IFNB1, GCNT3, RB1, TFRC, ISG15, PLD2, PGRMC1, B3GAT1, CEBPG, PDGFB, DHRS2, SPAG6, CRP, CD46,
CCR5, ADM, ST3GAL4, ACO2, MCM8, DUOXA2, RPS6KA1, DEFB104B, IL17RC, SYK, GADD45A, LCN1, CPA4, H3-3B, H3-3A, CXCL12, HSD11B2, KIF22, ELF3, BPIFB1, TEF, MGAM, NOTCH2NLA, PPY, GPX2,
SPRR2B, NOTCH2, GPX3, SERPINE2, DLL1, FBXL19, HMOX2, CCR6, GZMB, JUND, ABCB1, F8, H3-7, CALR, CCDC38, FCN1, CHEK1, CTNNB1, GDF11, MDK, DPP4, HYAL2, ATM, SPRY2, DNAH11,
LPAR2, CHAT, PCNT, TLR1, PDE1C, NES, ADCY10, DEFB103B, JAG1, ASNS, HRH2, SCGB1C1, CDK2, GOT2, IGFBP2, LGR5, CTSD, KEAP1, MUC20, MMP13, YY1, G6PD, LTB4R, U2SURP, POMC,
DNAH7, BCHE, CHI3L1, APC, BMPR1A, CYSLTR1, SPP1, HDC, IVNS1ABP, PAX6, VPS25, TRAF6, PTCH1, CYP2J2, GFAP, ADO, ASPH, STOM, TRPC7, GLRX, PRLR, GJB2, SERPINH1, ARCN1, BECN1,
TICAM2, MIF, CNGA1, PGR, OLFM2, CREBBP, ABCC1, CDC42, ATP11A, MAPT, XRCC1, VCAN, HP, TAAR2, CPA3, HAND1, PRF1, PPP1R12A, HRH4, S100A7, LEP, DEFB103A, JAK1, ITPR3, PTPN3,
ABCG2, SOX9, SERPINA4, S100A5, TNFRSF1B, ATF4, AIFM1, LCT, APOA1, TGM2, SDC1, HPR, HNRNPC, GJB6, TUBA1B, ERCC5, MPIG6B, USP10, LHX2, CANX, TACR3, HLA-B, FOXP1, NID1, XPA,
CXADR, CHKA, MUC13, DYNLRB1, IL22, VIPR1, HLA-C, ITLN2, PTPRN2, FCN2, CD1C, GABRP, DDX27, MRPL4, HSF1, CEP164, CDK1, ESR2, KCNE3, NFKBIB, DNMT1, IL17C, NME8, ITGB2, DNAAF5,
IL1R1, BMP2, CYP4B1, TRAPPC5, SPHK1, SPINK4, DRC7, NOX4, CA6, PI15, ITPR1, TJP2, IFNAR1, KCNK7, GUSB, GSTM3, WNT3A, FOXG1, GAST, CDIPT, AK2, PTPRD, DDIT4, GRPR, KRT3,
P2RX4, CD151, PTPN12, F2R, LEF1, GSS, P2RY11, PPAN-P2RY11, PMPCA, LTA4H, TRPC1, H4C3, H4C2, H4C1, H4C6, H4C5, H4C4, H4C12, H4C11, H4C9, H4C8, MST1, H4C15, TIMP3, H4C14,
H4C13, H4C16, CTNNAL1, BBS4, MGP, LTBP4, ATP12A, ADSL, NMB, ROBO1, ATP4A, POFUT1, PRR12, CDON, CCL1, PTPA, HGF, MMP10, MKI67, CCL4, ITGB6, REL, NRG1, OR6Y1, KLF10,
IL36G, CALB1, SEMA3A, SELL, PDC, PPP2R5B, CDX1, ZEB1, GSK3B, TGM1, ADH5, NOTCH3, OR1D2, STX2, MMAA, GAL3ST4, SULT1A4, MAPK9, SIM2, DNAAF11, CD55, FSTL1, OLFM4, FEZF1, ADA,
KDR, ISG20, STK11, DUSP1, KLF5, NOTCH4, DES, MAP2K3, CEP290, CXCL3, ILK, NELFCD, BGN, NFIX, FOXP4, NONO, ALDH3A1, RASSF1, LY96, SCGB1D4, ST3GAL3, MNX1, GCSH, ERN1, XDH,
SDC2, MECOM, EDNRB, DLL4, SNAI1, PLTP, CTSL, RILPL1, NPPC, UMODL1, ESAM, ANXA7, TTR, BLOC1S6, CST4, GSTM2, BEX2, SERPINB1, SLC2A1, OR2H1, PSMC6, SPACA9, IGF2, SCGB2A1, BIRC5,
CHUK, KCNMA1, EDA, DNM2, GATA5, DMBT1, ALK, GRK3, KRT12, THBS1, KHDC4, AR, NTF3, PTGIR, NFAT5, TCF4, FBXL12, ZNF521, FBXL2, AOX1, CDKN1B, DKK1, ATG5, SUCLG2, CD63,
MMD, PRL, SLC26A3, ZFP30, P4HB, MYLKP1, BEX1, CTSK, GOPC, MARVELD2, SOX17, PROS1, SIRT1, GNA15, AK6, FURIN, JAK3, PIP, MIB1, IQGAP1, DSP, IL2RA, CD40LG, SARS1, ERCC4,
LCN2, HTR4, OSM, RDX, PANX3, CD19, CYP3A4, TUBA1A, GNA11, HDAC1, COL3A1, DUS2, COMMD1, TPX2, CCN4, RPGR, TAAR5, TNFAIP3, MGAT5, PRKN, CCL18, ERCC1, TPT1, ODAD1, FBXO17,
APOE, CFAP57, HDHD2, PGLYRP1, RTP1, TREH, SFTA3, XPC, EREG, ADGRF5, NFIC, NFIA, ADCY6, TMPRSS11A, NEIL2, POLI, HSPA8, RTP2, LRP2, CD59, LYNX1, CH25H, PLA2G2D, SLC4A2, IGSF8,
COL1A2, HPD, IGFBP5, CTSC, MLEC, SLC35A2, KCNQ5, MICA, MS4A8, XPNPEP1, TRPC6, CTSE, MYC, PLAT, LAMP3, DRC4, VCL, ADORA2B, ABCC3, IL33, C6orf89, CDKN1C, CBL, NCALD, SLC25A16,
CHRNA3, FST, GAL, BCL2L11, MAP2, RAG2, LCK, BIRC3, SLC22A15, EZH2, OAS1, AASDHPPT, UGT1A10, TAAR1, DLX5, ABCA1, CSF2RA, CASP4, UGT1A4, CCR1, SEMA4A, MVP, ATF3, GSTT4, NHERF2,
PTGES, GSTT1, FEN1, BMP7, WNT5A, NCOA1, PXN, PDE4D, DDR1, TBXAS1, MRI1, BSG, GALNT6, MAP3K14, TYK2, IGF1R, GRHL2, RFC1, RAB3D, NTS, IL3, STIM1, GCG, DNAH14, DNAH12,
SKP1, EGLN2, NFKB1, VEGFC, DHX29, GDF15, CCNB1, TLR6, NSUN3, NSUN4, CA9, DDX19B, SLF2, OR3A1, CDSN, VN1R1, B3GAT2, S100A6, CXCL6, S100A2, ORMDL2, ORAI1, UNC13B, TXNRD1, SULF2,
TOB1, LBR, SFTA2, RPS6KB1, DCLK3, NSUN6, TYRO3, NRP2, LDLR, LUM, SEMA3F, FCGRT, NPC1, PRNP, LTBP1, ANO6, NFKBIZ, F2, CISH, CTLA4, CP, UGT1A7, KITLG, RGS2, EPHX1,
SLC5A5, KCNRG, FZD2, AKR1B1, IL18, RELB, CDC20B, EBF3, DYNC1H1, UGT1A8, UGT1A5, VANGL2, DNAJC5, NOG, COL1A1, HAS1, DAB2, SLC39A8, IFIT5, ECI1, SCN9A, TSHZ1, ATF6, GZMA, DRC2,
SLC15A2, CHL1, TSC22D3, IDO1, BNIP3L, LMLN, HNRNPDL, ITLN1, NLRC3, COX5A, KRT15, CETN3, PAX9, RET, WIF1, PRKDC, CEACAM1, MCAM, PELI1, SERPINB2, LRRC3B, C3AR1, MLF1, POFUT4, NOL3,
RGMB, GPR32, KRT17, FZD1, LGALS2, FLCN, NME3, ATP2C1, NME4, MS4A2, TNS1, PDGFRB, PRMT2, LEPR, UGT1A9, INTS12, RARA, HIKESHI, TBX4, NSUN7, RNASE1, BEST1, MAP4, SLC30A4, MSN,
SUOX, HSPB1, CCN1, KRTAP1-3, ID2, CASR, PCBP4, MAP2K1, LAMP2, DRAXIN, HOXB3, ZCCHC7, GSN, STAM2, CCDC39, IRAK1, RAG1, APLP2, HOPX, AOC3, FASN, XRCC6, SPAG16, PTPRS, RILPL2,
ETV4, GRB2, ITGB8, ALDH1A3, HSPD1, SPINK1, CLDN10, SMO, KRTAP1-1, CCK, MBL2, NR3C2, CD9, CXCR4, CST3, APP, MIR187, RACK1, CCNO, ARSB, ATP6V1A, PRKD1, MAP2K4, PIK3CG, AGAP2,
CDK6, ELP1, PLIN1, NKX2-8, EFNA3, HTR1E, KCNQ3, MLH1, MIR21, DUOXA1, NUMB, NFATC3, IGFBP6, IL33R, THY1, MLX, SP3, TOM1, GAL3ST2, NFIB, EDN2, SRPK2, ELAVL1, PRDX3, ACVRL1,
TAS2R4, NUCLEOLIN, MAP1B, PRSS1, KCNK13, PLCB3, HHIP, NAAA, PTPRM, CUL1, KRT16, PYY, HSF4, PIK3CA, ATP6V0A1, TST, DNASE1, OR2W3, YIPF6, ARMCX1, EMX1, EYA1, FEZF2, LRRC26, SNAP23,
SPEF2, CD69, TIMP4, ODAD4, NXNL2, S100A12, ANK1, GFI1, DYRK1A, SIK1, CEACAM5, TAS2R14, GGT5, TAC4, ZNFX1, NMBR, CCR8, LGALS7B, PLCXD3, WASHC2C, IL17RB, TMEM190, ALDH2, ERVW-1, IL13RA2,
SUGP1, TAGLN, UGT1A1, IL22RA1, MID1, BMPR2, BEST4, SEC11A, PLAGL2, DICER1, ADAM10, CD200R1, EBF2, STATH, ELP2, MSH2, PLEK, TMEM11, KCNK6, CX3CL1, OR51E2, RAB11FIP1, ADCY8, MT1X, AKR1C1,
TOLLIP, HES1, PIK3CB, GSTCD, ADRA1D, FLOT2, IL17RE, ANG, ABHD2, PACS1, FADD, SMAD9, FCN3, LRBA, PLD1, LYVE1, C3, CFAP52, CCND3, MYH11, PDYN, BOC, ORMDL1, E2F4, SLC12A1,
PTGIS, MGMT, UQCRFS1, CX3CR1, NPC2, IARS1, IL27RA, SERPINB3, SEZ6L, NRF1, SMAD1, ADCY1, EHF, TWIST2, TNFSF4, CTRL, ADCY9, PGK1, GLRX3, ALPI, KLK8, MT1A, CBS, EIF4E, CLCN6,
CASP6, MYCBP2, AQP2, KCNK1, ETS1, FABP5, SLC26A8, EPB41L4B, SMOX, PROM1, SMPD2, HLA-A, SRSF10, ATP6V1C2, NGLY1, ERRFI1, UBA7, NOSIP, LRRN4, MPHOSPH9, DLGAP4, SUMF2, UNC13C, ADSS2, CRTAC1,
PALM3, IGF2BP3, EEF1D, MED27, ARL5A, ABCA12, HPS4, CAPS, STK40, ULK2, KREMEN1, C2CD4B, SRGAP1, B3GNT1, GNPAT, BAZ1A, RAB4B, TRIM33, CKLF, SIGIRR, MGST1, ACP7, IFRD1, UPK3B, EPHA5,
PARD6B, PODXL, OR4N4, RLIM, CLC, NMNAT2, ARPC5L, RAP1GAP2, CST1, LRRC38, IFNLR1, JUNB, ATF5, KPNA4, COL26A1, SULF1, EMX2, DSG2, CAP1, SLC24A1, SCGB2A2, ESCO2, AHSA1, ELP5, WWTR1,
CNTN2, MAPKAPK2, ABLIM3, CPVL, DOCK11, ATF7IP2, PCSK4, ARHGEF18, CLCN4, PCDH20, CD163, F2RL3, HS3ST2, LMO7, RAB3IL1, PSORS1C2, SERPINI2, GAREM1, IKBKE, PCYT1B, PRDM5, CETN2, TBL1XR1, ZBTB1, KHSRP,
SZRD1, ROMO1, REEP1, KYAT3, EBF4, KIRREL3, RPS21, GUCY1B2, GUCY1A2, SLC35D2, CTCFL, RYK, SCGB1D2, HSD17B11, KLHL20, IL18R1, HYKK, PSMB6, GUCY2F, H2BC21, CYP2C18, KLF7, NDUFA9, RBPJ, PCDH11Y,
EML5, FUCA2, MX2, PCDH11X, DSCAM, RPLP1, LARS1, SQOR, DYRK2, ERMN, MYL9, KYAT1, PEBP4, PDIA5, SPAG17, PPP1R3B, KIF14, ANXA4, NRCAM, DOK3, NXNL1, KCNT2, ST14, TUBB1, SNX5,
XCL1, HES6, TREM1, PSMA5, BRD4, SAMHD1, GPX7, SIAH2, NPAT, LSM3, RBMY1F, PRSS22, KLC2, UPK3A, ADIPOR1, FPR1, SLC45A2, NDUFB11, GNRHR, ARPC5, IFT140, IFT52, SAMD14, CHD7, AMER3,
TRPV3, ELMOD2, ABI3BP, SORD, SAMD3, CRMP1, MXD4, GATAD2B, PDE1A, TPSB2, THOP1, RIPK1, KCNA5, RGS3, ANGPT2, ABLIM1, FBLN5, SLURP1, MYL6, TTC8, SH3GLB1, KPNA3, TAAR6, FOXF2, TPSAB1,
ADAM21, MSMB, MYO9A, FOXN4, P2RX1, PLXDC2, RIOX2, TAX1BP1, DAP3, NINJ1, HTR6, MIR26B, LYPLA1, G6PC3, CHD6, GPX8, DSCAML1, OR51E1, KDM1A, BRD2, ELF4, SCP2
